Organism: Homo sapiens
Source: DisGeNET, all sources
Class: Disease or Syndrome

Score below 0.1, mostly text-mined (6):
- IFNA2 (interferon alpha 2)
- GPT (glutamic--pyruvic transaminase)
- IFNA1 (interferon alpha 1)
- IFNA13 (interferon alpha 13)
- CHDH (choline dehydrogenase)
- IFNL3 (interferon lambda 3)

Disease: Hepatitis D, Chronic
UMLS: C0524911
